Kinase: JAK3 (Janus kinase 3)
Species: Homo sapiens
Database: KEA3, prePPI library
Content: binding partners predicted by PrePPI

Interacting proteins (572):
MAP2K1 TNIK ITGB3 STKLD1 SOCS3 CDK1 IGF1R CRY1 MNMIP1 CTTN ABI1 CAMK2D NTRK2 BMPR2 SUPT6H CD81 MTOR MOS HIPK1 AMHR2 NF2 CCT3 ROCK1 TTBK1 DDR1
PAK5 DMPK MET GRAP2 AURKC MAP4K5 PAK3 MAST2 TAF1 TNK1 MAP3K5 CSNK1E TEX14 BCR CSF1R RPS6KA3 CCND3 STAT6 CAMK2B PLK2 CAMK1 WNK4 MAP3K12 JAK2 IKBKG
HIPK3 SBK3 STAT5A IRAK4 NLK TUBB1 MOK GSK3A PRKG1 STAM2 CDK6 NCK2 ERN2 SRMS NFKBIA RIN2 PSKH1 RIN1 GEMIN6 UBR5 VEGFA PIK3CD PRLR MAPK6 PTPN2
ATM RPS6KA6 GRB2 VAV1 SBK1 BMPR1A ILK TEK NRBP1 TNNI3K CDK18 MKNK1 CCNL2 MUSK COQ8B WNK2 PTPRC BLNK LATS1 ACAP1 PAK1 TAOK2 MAP3K3 PRKCZ STAT5B
EPHA7 GRK5 CDK11B MAP4K1 STK33 DAPK1 AURKA EPHA3 PRKCA USP2 EPHA4 MAPK15 CD8A PRKACB PASK PDGFRA MAST4 EPHB3 SGK2 ULK3 STAT3 NEK9 SBK2 EPHA8 PRMT5
EPHA5 MAP4K3 LYSMD2 MAPKAPK5 CD4 MAP3K9 SH2D3C NEK3 PLK4 LATS2 STK35 MAP4K2 SIK2 STK4 PTK7 SH2D5 SLK EPHB2 FYN DAPP1 ROS1 TTBK2 DYRK1A KDR STK24
ANKRD65 SFN GSK3B COQ8A LCP2 RARA SIRT1 PRKY CREBBP MARK4 RAB11B CCT4 PTK2B MAST3 GPATCH8 TLK1 DBNL MKNK2 RET PKN3 STAP2 RIN3 PTPN6 SH3BP2 MYLK2
ULK4 MLKL MAPKAPK3 YWHAQ MAPK4 STK38 INPP5D IRAK2 LEPR IFNG STK25 JAK3 GNAS SH3PXD2B SPTLC1 MAP3K11 ITGA5 MYLK MYO3B AKT2 HIPK2 PDPK1 CAMK1D TCP1 MAPK1
SH2D3A SH2D1B VIL1 SH3TC1 CDK20 ERBB4 FES TUBA4A DCLK1 SH3KBP1 ABI3 GTF2B RINL GUCY2D SRC DAPK3 LMTK1 ALK LTK CSNK2A2 TBCK KSR2 YWHAZ ROR1 SOCS4
DECR1 STAT1 CAMK4 TSSK6 MAGED2 MATK CDK2 JAK1 MAPK8IP2 PIM3 ITGB2 SHF STK40 SH2D7 EPHA6 SH2B2 EPHA1 ABL2 ROCK2 CCT6A TYK2 POMK MAP3K21 CDC42BPB PHKG1
CCNB1 CCT8 CD40 GUCY2C NEK4 STK32B CLK4 CDK17 TRIM28 SASH3 MAP3K8 ACVR2A BRAF MARK3 MAP2K7 NTRK1 PLCG2 PTK2 DCLK2 KALRN MAK SHB CDK16 RIPK2 IFNL1
GRK3 BMX MAP2K5 MAP3K2 CASP8 PRKAR1B STK11 F2 EZR GRK2 DHX16 COX4I1 CSNK1A1 PTPN1 ARAF TRAF1 DLG4 AKT1 YWHAE IL7R CDKL1 EPHA2 CDC42BPG GRB10 PKMYT1
BAG2 RAB11A TRIB1 FGR STK10 CRKL CISH NAP1L1 PRKX LMTK3 RYK CDK15 EPHB4 CDK10 LMTK2 NOTCH1 CCT2 RPS6KA4 MAP3K7 GRK6 IRAK1 CDK5R1 CSNK2A3 MAPK8IP1 SH2D6
PLK3 EGF CSNK1G2 MAP4K4 DYRK1B FN1 SGK1 APOA1 SH3RF1 WNK3 ROR2 SH2B3 EPHB6 PRAG1 TESK2 CSK PRKCB NFATC1 MTF2 MAPK8 CLK1 NCF1 CAMK2A NPR1 CSNK1A1L
LRRK1 CHUK WDR46 MAP3K14 BUB1 MAP2K3 ITSN1 KIT CD6 TRAF2 TYRO3 RPS6KC1 CD44 FYB1 ACVR1C TNK2 CAMKK1 PKM ABL1 CBLC SHD SIK1 EGFR MAP3K10 IRS1
ERBB3 MERTK PRKAA1 MYO18A CIT MAP3K13 AXL BRSK2 PLK5 IL6ST NMI MINK1 HCK MAPK11 CD3E INPP5B FER ITPR3 CD2AP FLT3 IL4R PRKCE SGK3 EPHB1 ERBB2
PINK1 TSSK3 NEK6 ACVR1 CDKL2 PIM2 LIMK1 PNCK LIMK2 CDK9 PRKCG GRK1 FGFR1 VTN ZAP70 IRAK3 PRKACA CBL SORBS3 MAP3K19 IKBKE STAM SH2D2A SH2B1 ACVR2B
MRPL23 SRPK2 MAP2K6 UHRF2 ARHGEF6 IL2RG STYK1 PRKD1 IRS2 GRAPL CD247 FLT4 RPS6KA1 CAV1 SYK MAP3K20 RIPK1 FRK INSR CAPN2 MAPK3 CDK4 CLK3 SOCS1 CAMK2G
GRAP BTK TEC STK17B ARRB2 MAPK14 VRK3 CCND2 KSR1 RAB11FIP2 CD80 KHDRBS1 NCK1 PSTPIP1 CXCR4 MAP3K1 CSNK1G1 MAP3K4 PAK6 EP300 INPPL1 NTRK3 STK32C VWA1 STK38L
SRRM2 TLK2 SIK3 PKN1 NUAK1 EPHA10 PRKCH PRKCQ SLA2 SLA PLK1 BLK CAPN1 TIE1 IL2RB CAMK1G NUAK2 FLT1 NEK11 PAK2 LNX1 DCLK3 IL6R EIF2AK2 CDK14
TNPO3 SQSTM1 DDX3X FGFR4 NFKBID GRB14 SHE ERN1 LYN NEK8 ACVR1B TGFBR2 BCL3 MARK2 CDK5R2 MAPK12 MYLK3 ITK IL31RA CCNE1 PRKCD MAP3K6 GRK7 CLK2 DIPK1B
HIPK4 LRRK2 IKBKB TXK PIK3R1 GAK MAPKAPK2 CDK13 VEGFB STRADA MAST1 RIPK3 LCK NAP1L4 IL22RA2 IL12RB1 CCND1 UHMK1 KDM6B CDK5 PDGFRB TNS1 INSRR PTPN11 CD74
STUB1 TRIB3 GUCY2F CSNK2A1 PRKD2 TGFBR1 RNPS1 PTK6 PKDCC CAMKK2 DDR2 ACVRL1 HCLS1 DAPK2 YES1 FGFR3 UBD FGFR2 RPS6KA2 RAF1 CENPC PHKG2
